Organism: Drosophila melanogaster
Source: Gene Ontology annotations
Aspect: molecular function
Evidence codes: IBA biological aspect of ancestor; IDA direct assay; IEA electronic annotation; IKR key residues; ISS sequence or structural similarity

Genes annotated directly (6):
- CtsF (Cathepsin F): enables, IDA PMID:13130081; IEA
- CG1440 (uncharacterized protein): enables, ISS; IBA
- CtsK2 (Cathepsin K2): enables, IEA; ISS PMID:15345744
- CtsK1 (Cathepsin K1): enables, IDA PMID:13130081; IEA
- CtsL1 (Cathepsin L1): enables, IDA PMID:13130081; IEA
- CtsB (Cathepsin B): enables, IDA PMID:13130081; IEA

Genes annotated directly: enables, IEA (23):
- Atg4a (Autophagy-related 4a)
- Atg4b (Autophagy-related 4b)
- CalpA (Calpain-A)
- CalpB (Calpain-B)
- CG32110 (uncharacterized protein)
- CG6337 (uncharacterized protein)
- CtsL2 (Cathepsin L2)
- CtsL3 (Cathepsin L3)
- CtsL4 (Cathepsin L4)
- Damm (Death associated molecule related to Mch2 caspase)
- Dcp-1 (Death caspase-1)
- Decay (Death executioner caspase related to Apopain/Yama)
- Den1 (Deneddylase 1)
- Dredd (Death related ced-3/Nedd2-like caspase)
- Drice (Death related ICE-like caspase)
- Dronc (Death regulator Nedd2-like caspase)
- pira (pirate)
- sol (small optic lobes)
- Strica (Ser/Thr-rich caspase)
- Swim (Secreted Wg-interacting molecule)
- Ulp1 (Ulp1)
- Usp15-31 (Ubiquitin specific protease 15/31)
- velo (veloren)

Shown not to apply (3):
- Swim : enables, IKR PMID:13130081; ISS
- CG6337 : enables, IKR PMID:13130081
- CG6357 (uncharacterized protein): enables, IKR PMID:13130081

Further genes annotated to more specific terms (46):
- caly (calypso)
- CG10098 (uncharacterized protein)
- CG12231 (uncharacterized protein)
- CG13423 (uncharacterized protein)
- CG14142 (uncharacterized protein)
- CG32147 (uncharacterized protein)
- CG33108 (uncharacterized protein)
- CG42529 (uncharacterized protein)
- CG4968 (uncharacterized protein)
- CG7222 (uncharacterized protein)
- CG7332 (uncharacterized protein)
- CG7857 (uncharacterized protein)
- CYLD (Cylindromatosis)
- Duba (Deubiquitinating enzyme A)
- DUBAI (Deubiquitinating apoptotic inhibitor)
- ec (echinus)
- faf (fat facets)
- Josd (Josephin domain containing)
- l(3)72Dp (lethal (3) 72Dp)
- l(3)72Dr (lethal (3) 72Dr)
- not (non-stop)
- PIG-K (Phosphatidylinositol glycan anchor biosynthesis class K)
- puf (puffyeye)
- scny (scrawny)
- Sse (Separase)
- trbd (trabid)
- Uch (Ubiquitin carboxy-terminal hydrolase)
- Uch-L5 (Ubiquitin carboxy-terminal hydrolase L5)
- Uch-L5R (Uch-L5-related)
- Ufsp1
- Ufsp2
- Usp1 (Ubiquitin specific protease 1)
- Usp10 (Ubiquitin specific protease 10)
- Usp12-46 (Ubiquitin-specific protease 12/46)
- Usp14 (Ubiquitin specific protease 14)
- Usp16-45 (Ubiquitin specific protease 16/45)
- Usp2 (Ubiquitin specific protease 2)
- Usp20-33 (Ubiquitin specific protease 20/33)
- Usp30 (Ubiquitin specific protease 30)
- Usp32 (Ubiquitin specific protease 32)
- Usp47 (Ubiquitin specific protease 47)
- Usp5 (Ubiquitin specific protease 5)
- Usp7 (Ubiquitin-specific protease 7)
- Usp8 (Ubiquitin specific protease 8)
- Vtld (Viral tegument-like deubiquitinase)
- Yod1 (Yod1 deubiquitinase)

GO term: cysteine-type peptidase activity
Catalysis of the hydrolysis of peptide bonds in a polypeptide chain by a mechanism in which the sulfhydryl group of a cysteine residue at the active center acts as a nucleophile.
Identifier: GO:0008234
Parent terms: is a peptidase activity
Child terms with annotated genes: cysteine-type endopeptidase activity (27); cysteine-type deubiquitinase activity (37); pyroglutamyl-peptidase activity (1); deSUMOylase activity (4); gamma-glutamyl-peptidase activity (2); cysteine-type exopeptidase activity (4); deUFMylase activity (2); cysteine-type deNEDDylase activity (1)
